Phenotype: Impairment of galactose metabolism
Species: Homo sapiens
Database: Human Phenotype Ontology gene annotations
Description: An impairment of galactose metabolism.
Identifier: HP:0004915
Synonyms: Impaired galactose metabolism
Parent terms: is a Abnormal metabolism
Child terms with annotated genes: Galactose intolerance (1)

Genes with this phenotype in their diseases (2):
- SLC2A2 (solute carrier family 2 member 2): glycogen storage disease due to GLUT2 deficiency (OMIM:227810, 3/3)
- GALM (galactose mutarotase): Galactose mutarotase deficiency (ORPHA:570422, very frequent)
